CEBPZ (Homo sapiens): relations recorded in curated interaction databases

CEBPZ interacts with ABT1 (BioGRID) [PMID 33961781]; ADAMTSL4 (HPRD) [PMID 16189514]; ADARB1 (BioGRID) [PMID 32433965, 33961781]; ANLN (BioGRID) [PMID 31586073]; ANOS1 (BioGRID) [PMID 33961781]; APEX1 (BioGRID) [PMID 28986522, 34079125]; AURKA (BioGRID) [PMID 32989298]; BAG6 (IntAct/BioGRID) [PMID 26496610]; BIRC3 (BioGRID) [PMID 30948266]; BTF3 (BioGRID) [PMID 33644029]; CBFB (IntAct) [PMID 20195357]; CCDC137 (BioGRID) [PMID 33961781]; CCDC59 (IntAct/BioGRID) [PMID 28514442, 33961781]; CDC14B (IntAct/BioGRID) [PMID 27880917]; CDC42 (BioGRID) [PMID 31871319]; CDKL2 (IntAct/BioGRID) [PMID 32707033]; CENPA (BioGRID) [PMID 34079125]; CEP164 (IntAct/BioGRID) [PMID 26638075]; CFTR (IntAct) [PMID 36012204]; CHD3 (BioGRID) [PMID 28977666]; CIAPIN1 (HPRD) [PMID 16189514]; CIT (BioGRID) [PMID 31586073]; CLSTN1 (BioGRID) [PMID 33961781]; COIL (BioGRID) [PMID 34079125]; COX8A (BioGRID) [PMID 34079125].
CEBPZ interacts with CRYAA (BioGRID) [PMID 24453475]; DCAF4 (BioGRID) [PMID 37689310]; DDX21 (BioGRID) [PMID 33961781]; DDX23 (BioGRID) [PMID 34079125]; DDX56 (BioGRID) [PMID 26344197]; DGKZ (BioGRID) [PMID 33961781]; DHX40 (BioGRID) [PMID 34079125]; DNAJC9 (BioGRID) [PMID 33957083]; DOT1L (BioGRID) [PMID 35850772]; E2F3 (IntAct) [PMID 22157815]; E2F4 (BioGRID) [PMID 35253629]; EBNA1BP2 (BioGRID) [PMID 26344197]; ECT2 (BioGRID) [PMID 31586073]; EED (BioGRID) [PMID 24457600]; EFEMP2 (HPRD) [PMID 16189514]; EFTUD2 (BioGRID) [PMID 28515276]; EGFR (BioGRID) [PMID 24797263]; EIF2AK2 (IntAct/BioGRID) [PMID 32707033]; EIF6 (BioGRID) [PMID 34079125]; ESR1 (IntAct/BioGRID) [PMID 31527615]; ESR2 (BioGRID) [PMID 29509190]; EZH2 (BioGRID) [PMID 27634302]; FANCD2 (BioGRID) [PMID 31180492]; FBL (IntAct/BioGRID) [PMID 29568061, 34079125]; FBXW7 (BioGRID) [PMID 25720964].
CEBPZ interacts with FGF13 (BioGRID) [PMID 33961781]; FGF3 (IntAct/BioGRID) [PMID 28514442, 33961781]; FGF8 (IntAct/BioGRID) [PMID 28514442, 33961781]; FGFBP1 (BioGRID) [PMID 33961781]; FMR1NB (IntAct/BioGRID) [PMID 26186194, 28514442, 33961781]; FRA10AC1 (HPRD) [PMID 16169070]; FZR1 (BioGRID) [PMID 33306668]; GAN (BioGRID) [PMID 26460568]; GNL2 (BioGRID) [PMID 24981860]; GNL3 (BioGRID) [PMID 33961781]; GPATCH4 (IntAct/BioGRID) [PMID 28514442, 33961781]; GSK3B (IntAct/BioGRID) [PMID 21900206, 32707033]; GTPBP4 (BioGRID) [PMID 26344197]; H1-2 (BioGRID) [PMID 33961781]; H1-4 (IntAct/BioGRID) [PMID 28514442, 33961781]; H2AB2 (BioGRID) [PMID 33961781]; H2AB3 (BioGRID) [PMID 33961781]; H2BC26 (BioGRID) [PMID 33961781]; H4C1 (BioGRID) [PMID 30804502]; H4C11 (BioGRID) [PMID 30804502]; H4C12 (BioGRID) [PMID 30804502]; H4C13 (BioGRID) [PMID 30804502]; H4C14 (BioGRID) [PMID 30804502]; H4C15 (BioGRID) [PMID 30804502]; H4C16 (BioGRID) [PMID 30804502].
CEBPZ interacts with H4C2 (BioGRID) [PMID 30804502]; H4C3 (BioGRID) [PMID 30804502]; H4C4 (BioGRID) [PMID 30804502]; H4C5 (BioGRID) [PMID 30804502]; H4C6 (BioGRID) [PMID 30804502]; H4C8 (BioGRID) [PMID 30804502]; H4C9 (BioGRID) [PMID 30804502]; HDAC11 (IntAct/BioGRID) [PMID 23752268]; HEXD (HPRD) [PMID 16169070]; HMOX2 (IntAct/BioGRID) [PMID 21900206]; HNRNPU (IntAct/BioGRID) [PMID 26496610]; IFI16 (IntAct/BioGRID) [PMID 25665578, 25693804]; ILF2 (BioGRID) [PMID 26186194]; ILF3 (BioGRID) [PMID 29395067, 33961781]; KIF23 (BioGRID) [PMID 31586073]; KIFC1 (BioGRID) [PMID 24981860]; KRI1 (BioGRID) [PMID 24981860]; KRTAP4-12 (HPRD) [PMID 16189514]; LAG3 (HPRD) [PMID 11592063]; LAMTOR3 (IntAct/BioGRID) [PMID 21900206]; LARP7 (BioGRID) [PMID 26725010]; LIN28A (BioGRID) [PMID 33961781]; LMBR1L (BioGRID) [PMID 31073040]; LRRTM3 (BioGRID) [PMID 33961781]; LTB4R2 (IntAct/BioGRID) [PMID 28298427].
CEBPZ interacts with LYAR (BioGRID) [PMID 33961781]; LZTR1 (IntAct/BioGRID) [PMID 20211142]; MACROH2A2 (IntAct/BioGRID) [PMID 28514442, 33961781]; MAGEB10 (IntAct/BioGRID) [PMID 28514442, 33961781]; MAGEB2 (BioGRID) [PMID 33961781]; MAK16 (IntAct/BioGRID) [PMID 28514442, 33961781]; MAX (BIND) [PMID 12808131]; MECP2 (IntAct/BioGRID) [PMID 28514442, 33961781]; MEN1 (BioGRID) [PMID 35850772]; MFHAS1 (IntAct/BioGRID) [PMID 29513927]; MNDA (IntAct/BioGRID) [PMID 25665578]; MYBBP1A (BioGRID) [PMID 33961781]; MYC (BIND/IntAct/BioGRID) [PMID 12808131, 17353931, 29467282, 36424410]; MYCN (BioGRID) [PMID 35013218]; NADK (HPRD) [PMID 16189514]; NEIL1 (BioGRID) [PMID 33961781]; NFYB (BioGRID/HPRD) [PMID 11306579]; NIFK (BioGRID) [PMID 34079125]; NIP7 (BioGRID) [PMID 26344197]; NLE1 (BioGRID) [PMID 37689310]; NOC2L (BioGRID) [PMID 26344197, 33961781]; NOG (BioGRID) [PMID 33961781]; NOLC1 (BioGRID) [PMID 26344197]; NOP2 (BioGRID) [PMID 26344197, 33961781]; NOP56 (IntAct/BioGRID) [PMID 26496610, 34079125].
CEBPZ interacts with NPM1 (BioGRID) [PMID 26186194, 33961781]; NPM3 (BioGRID) [PMID 33961781]; NR2C2 (BioGRID) [PMID 30463901]; NTRK1 (BioGRID) [PMID 25921289]; NUP43 (BioGRID) [PMID 37689310]; NXF1 (BioGRID) [PMID 29395067]; OASL (BioGRID) [PMID 33961781]; OBSL1 (BioGRID) [PMID 24711643]; PARP1 (BioGRID) [PMID 34079125]; PCBD1 (IntAct/BioGRID) [PMID 20211142]; PDCD11 (BioGRID) [PMID 33961781]; PDGFB (IntAct/BioGRID) [PMID 28514442, 33961781]; PES1 (BioGRID) [PMID 26344197]; PINK1 (BioGRID) [PMID 31300519]; PLEKHA4 (BioGRID) [PMID 31091453]; PLSCR1 (HPRD) [PMID 16189514]; PNMA8A (BioGRID) [PMID 33961781]; POLR1E (BioGRID) [PMID 34079125]; POLR1G (BioGRID) [PMID 34079125]; PPIE (BioGRID) [PMID 27684187]; PPP1CC (BioGRID) [PMID 30344098]; PRC1 (BioGRID) [PMID 31586073]; PRKCQ (HPRD) [PMID 10636891]; PRKCZ (HPRD) [PMID 10636891]; PRKN (BioGRID) [PMID 35509820].
CEBPZ interacts with PRKRA (IntAct/BioGRID) [PMID 21900206, 33961781]; PROX1 (IntAct/BioGRID) [PMID 30021884]; PUM3 (BioGRID) [PMID 26344197]; PURG (BioGRID) [PMID 33961781]; RAF1 (BioGRID) [PMID 36244648]; RANBP9 (BioGRID) [PMID 35833506]; RARA (BioGRID) [PMID 26186194, 33961781]; RBM34 (IntAct/BioGRID) [PMID 28514442, 33961781]; RBM4B (BioGRID) [PMID 33961781]; RELA (BioGRID) [PMID 22139845]; REXO4 (BioGRID) [PMID 33961781]; RNF151 (BioGRID) [PMID 33961781]; RNF2 (BioGRID) [PMID 24457600]; RNF4 (BioGRID) [PMID 29180619]; RPL11 (BioGRID) [PMID 33961781]; RPL13 (BioGRID) [PMID 33961781]; RPL13A (BioGRID) [PMID 33961781]; RPL14 (IntAct/BioGRID) [PMID 26186194, 28514442]; RPL15 (BioGRID) [PMID 33961781]; RPL17 (BioGRID) [PMID 33961781]; RPL18 (IntAct/BioGRID) [PMID 28514442, 33961781]; RPL18A (IntAct/BioGRID) [PMID 28514442, 33961781]; RPL19 (BioGRID) [PMID 33961781]; RPL22 (BioGRID) [PMID 33961781]; RPL23AP32 (BioGRID) [PMID 33961781].
CEBPZ interacts with RPL28 (BioGRID) [PMID 33961781]; RPL3 (BioGRID) [PMID 33961781]; RPL30 (BioGRID) [PMID 33961781]; RPL31 (BioGRID) [PMID 34079125]; RPL35 (BioGRID) [PMID 33961781]; RPL36 (BioGRID) [PMID 33961781]; RPL37A (IntAct/BioGRID) [PMID 28514442, 33961781]; RPL4 (BioGRID) [PMID 33961781]; RPL7A (BioGRID) [PMID 33961781]; RPL8 (BioGRID) [PMID 33961781]; RPLP0 (BioGRID) [PMID 33961781]; RPS14 (IntAct/BioGRID) [PMID 28514442, 33961781]; RPS19 (BioGRID) [PMID 33961781]; RPS2 (BioGRID) [PMID 33961781]; RPS20 (BioGRID) [PMID 34079125]; RPS24 (BioGRID) [PMID 34079125]; RPS6 (IntAct/BioGRID) [PMID 29568061, 34079125]; RPS6KA6 (IntAct/BioGRID) [PMID 21900206]; RRP12 (BioGRID) [PMID 24981860]; RRP1B (IntAct) [PMID 20926688]; RRP8 (IntAct/BioGRID) [PMID 28514442, 33961781]; RSBN1 (IntAct/BioGRID) [PMID 28514442, 33961781]; RXRG (IntAct/BioGRID) [PMID 20211142]; SCARB2 (IntAct/BioGRID) [PMID 30833792]; SF3B2 (IntAct/BioGRID) [PMID 30021884].
CEBPZ interacts with SIRT6 (BioGRID) [PMID 34244565]; SIRT7 (BioGRID) [PMID 22586326]; SLFN11 (BioGRID) [PMID 33536335]; SNRNP40 (BioGRID) [PMID 37689310]; SNX27 (BioGRID) [PMID 34315543]; SPRTN (BioGRID) [PMID 33567341]; SRP14 (BioGRID) [PMID 33961781]; SRP68 (IntAct/BioGRID) [PMID 28514442, 33961781]; SRPK1 (IntAct/BioGRID) [PMID 32707033]; SRPK2 (IntAct/BioGRID) [PMID 32707033, 33961781]; SRPK3 (IntAct/BioGRID) [PMID 32707033]; SRSF5 (BioGRID) [PMID 33961781]; SRSF6 (BioGRID) [PMID 33961781]; STAT6 (IntAct/BioGRID) [PMID 20211142]; STAU1 (BioGRID) [PMID 30948266, 36232890]; SURF6 (BioGRID) [PMID 33961781]; SYK (IntAct/BioGRID) [PMID 32707033]; SYNCRIP (IntAct/BioGRID) [PMID 26496610]; TAF1 (BIND) [PMID 12808131]; TARBP2 (BioGRID) [PMID 24778252]; TCF7L2 (IntAct/BioGRID) [PMID 30833792]; TFAM (BioGRID) [PMID 24981860]; THAP7 (IntAct/BioGRID) [PMID 26186194, 28514442, 33961781]; TIPARP (BioGRID) [PMID 35439318]; TMF1 (IntAct/BioGRID) [PMID 30021884].
CEBPZ interacts with TP53 (IntAct/BioGRID/HPRD) [PMID 12534345]; TP73 (IntAct/BioGRID/HPRD) [PMID 12534345]; TRIM28 (BioGRID) [PMID 29955894]; TRIM67 (BioGRID) [PMID 36215168]; UBE3A (IntAct/BioGRID) [PMID 21900206]; UTP23 (BioGRID) [PMID 33961781]; UTP4 (BioGRID) [PMID 34079125]; VAPB (IntAct/BioGRID) [PMID 26186194, 28514442, 33961781]; WDR46 (BioGRID) [PMID 24981860, 28514442, 33961781]; XRN2 (BioGRID) [PMID 29395067]; YY1AP1 (IntAct/BioGRID) [PMID 28514442, 33961781]; ZBTB2 (BioGRID) [PMID 33301849]; ZBTB47 (BioGRID) [PMID 33961781]; ZBTB48 (IntAct/BioGRID) [PMID 28514442, 33961781]; ZBTB7B (BioGRID) [PMID 20810990]; ZC3H10 (BioGRID) [PMID 33961781]; ZC3H18 (BioGRID) [PMID 29298432]; ZNF2 (IntAct/BioGRID) [PMID 28514442]; ZNF263 (BioGRID) [PMID 32051553]; ZNF330 (BioGRID) [PMID 34079125]; ZNF346 (BioGRID) [PMID 33961781]; ZNF467 (BioGRID) [PMID 33961781]; ZNF48 (BioGRID) [PMID 33961781]; ZNF512 (IntAct/BioGRID) [PMID 28514442, 33961781]; ZNF668 (BioGRID) [PMID 33961781].
CEBPZ interacts with ZNF692 (IntAct/BioGRID) [PMID 28514442, 33961781]; ZNF746 (BioGRID) [PMID 25315684]; ZRANB1 (BioGRID) [PMID 35944360].